Disease: inherited metabolic disorder
Species: Xenopus laevis
Database: Alliance of Genome Resources disease annotations
Description: A disease of metabolism that is characterized by enzyme deficiency or accumulation of enzymes or toxins which interfere with normal function due to inherited enzyme abnormality.
Identifier: DOID:655
Synonyms: Inborn Errors of Metabolism; inborn metabolism disorder; Inborn Metabolism Error; metabolic hereditary disorder; metabolism, inborn errors
Parent terms: is a disease of metabolism; is a genetic disease
Child terms with annotated genes: aceruloplasminemia (1); vitamin metabolic disorder (21); pyrimidine metabolic disorder (3); congenital nonspherocytic hemolytic anemia 4 (2); congenital nonspherocytic hemolytic anemia 5 (2); congenital secretory chloride diarrhea 1 (4); familial hypocalciuric hypercalcemia (5); congenital secretory sodium diarrhea 3 (2); infantile hypercalcemia 1 (2); hyposulfatemia with skeletal dysplasia (2); poor metabolism of thiopurines (2); trimethylaminuria (2); warfarin resistance (12); warfarin sensitivity (2); immunoglobulin light chain amyloidosis (4); aromatase excess syndrome (1); dopamine beta-hydroxylase deficiency (4); type 1 diabetes mellitus 2 (2); hyperphosphatemic familial tumoral calcinosis (8); sepiapterin reductase deficiency (1); congenital leptin deficiency (2); isolated elevated serum creatine phosphokinase levels (5); isolated hyperchlorhidrosis (1); overhydrated hereditary stomatocytosis (3); Gordon Holmes syndrome (3); Greenberg dysplasia (2); familial erythrocytosis 8 (2); enterokinase deficiency (2); immunodeficiency 43 (2); porphyria (20); plasma protein metabolism disease (16); bilirubin metabolic disorder (22); carbohydrate metabolic disorder (956); lipid metabolism disorder (418); lysosomal storage disease (218); progeria (14); renal tubular transport disease (83); purine-pyrimidine metabolic disorder (33); mitochondrial metabolism disease (327); metal metabolism disorder (74); N Acetyltransferase Deficiency (2); Familial Amyloidosis (21); Hereditary Hyperbilirubinemia (1); Metabolic Brain Diseases, Inborn (266); Amino Acid Transport Disorders, Inborn (6); peroxisomal disease (59); cerebral amyloid angiopathy (7); amino acid metabolic disorder (256)
Further genes annotated only to more specific terms: 1996
Evidence codes: IEA electronic annotation

Associated genes (74):
- acp2.S (acid phosphatase 2, lysosomal S homeolog): implicated via orthology, IEA based on ACP2 (Hsa)
- adipoq.L (adiponectin, C1Q and collagen domain containing L homeolog): implicated via orthology, IEA based on ADIPOQ (Hsa)
- adipoq.S (adiponectin, C1Q and collagen domain containing S homeolog): implicated via orthology, IEA based on ADIPOQ (Hsa)
- apoa1.L (apolipoprotein A-I L homeolog): marker via orthology, IEA based on APOA1 (Hsa)
- apoa1.S (apolipoprotein A-I S homeolog): marker via orthology, IEA based on APOA1 (Hsa)
- bche.L (butyrylcholinesterase L homeolog): implicated via orthology, IEA based on BCHE (Hsa)
- bche.S (butyrylcholinesterase S homeolog): implicated via orthology, IEA based on BCHE (Hsa)
- bchel.L (butyrylcholinesterase like L homeolog): implicated via orthology, IEA based on BCHE (Hsa)
- bchel.S: implicated via orthology, IEA based on BCHE (Hsa)
- calr.L (calreticulin homeolog L): implicated via orthology, IEA based on CALR (Hsa)
- calr.S (calreticulin homeolog S): implicated via orthology, IEA based on CALR (Hsa)
- chit1.S (chitinase 1 (chitotriosidase) S homeolog): implicated via orthology, IEA based on CHIT1 (Hsa)
- cyp2b6.L (cytochrome P450 family 2 subfamily B member 6 L homeolog): implicated via orthology, IEA based on CYP2B6 (Hsa)
- cyp2d6.S (ytochrome P450 family 2 subfamily D member 6 S homeolog): implicated via orthology, IEA based on CYP2D6 (Hsa)
- ddc.L (dopa decarboxylase L homeolog): implicated via orthology, IEA based on DDC (Hsa)
- ddc.S (dopa decarboxylase S homeolog): implicated via orthology, IEA based on DDC (Hsa)
- f10.L (coagulation factor 10 L homeolog): marker via orthology, IEA based on F10 (Hsa)
- f2.L (coagulation factor II, thrombin L homeolog): marker via orthology, IEA based on F2 (Hsa)
- f2.S (coagulation factor II, thrombin S homeolog): marker via orthology, IEA based on F2 (Hsa)
- fdft1.L (farnesyl-diphosphate farnesyltransferase 1 L homeolog): implicated via orthology, IEA based on FDFT1 (Hsa)
- fdft1.S (farnesyl-diphosphate farnesyltransferase 1 S homeolog): implicated via orthology, IEA based on FDFT1 (Hsa)
- fga.L (fibrinogen alpha chain L homeolog): implicated via orthology, IEA based on FGA (Hsa)
- fga.S (fibrinogen alpha chain S homeolog): implicated via orthology, IEA based on FGA (Hsa)
- fmo3.L (flavin containing dimethylaniline monoxygenase 3 L homeolog): implicated via orthology, IEA based on FMO3 (Hsa)
- fmo3.S (flavin containing dimethylaniline monoxygenase 3 S homeolog): implicated via orthology, IEA based on FMO3 (Hsa)
- fut6.2.L (fucosyltransferase 6 gene 2 L homeolog): implicated via orthology, IEA based on FUT6 (Hsa)
- fut6.L (fucosyltransferase 6 L homeolog): implicated via orthology, IEA based on FUT6 (Hsa)
- fut6.S (fucosyltransferase 6 S homeolog): implicated via orthology, IEA based on FUT6 (Hsa)
- gphn.L (gephyrin L homeolog): implicated via orthology, IEA based on GPHN (Hsa)
- gphn.S (gephyrin S homeolog): implicated via orthology, IEA based on GPHN (Hsa)
- gsn.L (gelsolin L homeolog): implicated via orthology, IEA based on GSN (Hsa)
- gsn.S (gelsolin S homeolog): implicated via orthology, IEA based on GSN (Hsa)
- hadh.L (hydroxyacyl-CoA dehydrogenase L homeolog): implicated via orthology, IEA based on HADH (Hsa)
- hagh.L (hydroxyacylglutathione hydrolase L homeolog): implicated via orthology, IEA based on HAGH (Hsa)
- hagh.S (hydroxyacylglutathione hydrolase S homeolog): implicated via orthology, IEA based on HAGH (Hsa)
- hsd11b2.L (hydroxysteroid (11-beta) dehydrogenase 2 L homeolog): implicated via orthology, IEA based on HSD11B2 (Hsa)
- itpa.L (inosine triphosphatase L homeolog): implicated via orthology, IEA based on ITPA (Hsa)
- itpa.S (inosine triphosphatase S homeolog): implicated via orthology, IEA based on ITPA (Hsa)
- kcnj16.L (potassium inwardly rectifying channel subfamily J member 16 L homeolog): implicated via orthology, IEA based on KCNJ16 (Hsa)
- kcnj16.S (potassium inwardly rectifying channel subfamily J member 16 S homeolog): implicated via orthology, IEA based on KCNJ16 (Hsa)
- ldhb.L (lactate dehydrogenase B L homeolog): implicated via orthology, IEA based on LDHB (Hsa)
- ldhb.S (lactate dehydrogenase B S homeolog): implicated via orthology, IEA based on LDHB (Hsa)
- ldhd.L (lactate dehydrogenase D L homeolog): implicated via orthology, IEA based on LDHD (Hsa)
- lepr.L (leptin receptor L homeolog): implicated via orthology, IEA based on LEPR (Hsa)
- lepr.S (leptin receptor S homeolog): implicated via orthology, IEA based on LEPR (Hsa)
- lig1.L (ligase I, DNA, ATP-dependent L homeolog): implicated via orthology, IEA based on LIG1 (Hsa)
- ltc4s.2.L (leukotriene C4 synthase, gene 2 L homeolog): implicated via orthology, IEA based on LTC4S (Hsa)
- lyset.L (lysosomal enzyme trafficking factor L homeolog): implicated via orthology, IEA based on LYSET (Hsa)
- lyz.L (lysozyme L homeolog): implicated via orthology, IEA based on LYZ (Hsa)
- mc2r.L (melanocortin 2 receptor L homeolog): implicated via orthology, IEA based on MC2R (Hsa)
- mlycd.S (malonyl-CoA decarboxylase S homeolog): implicated via orthology, IEA based on MLYCD (Hsa)
- mmab.L (metabolism of cobalamin associated B L homeolog): implicated via orthology, IEA based on MMAB (Hsa)
- mpo.L (myeloperoxidase L homeolog): implicated via orthology, IEA based on MPO (Hsa)
- mpo.S (myeloperoxidase S homeolog): implicated via orthology, IEA based on MPO (Hsa)
- ndufs1.L (NADH:ubiquinone oxidoreductase core subunit S1 L homeolog): implicated via orthology, IEA based on NDUFS1 (Hsa)
- ndufs1.S (NADH:ubiquinone oxidoreductase core subunit S1 S homeolog): implicated via orthology, IEA based on NDUFS1 (Hsa)
- ndufs2.L (NADH:ubiquinone oxidoreductase core subunit S2 L homeolog): implicated via orthology, IEA based on NDUFS2 (Hsa)
- ndufs2.S (NADH:ubiquinone oxidoreductase core subunit S2 S homeolog): implicated via orthology, IEA based on NDUFS2 (Hsa)
- nr3c1.L (nuclear receptor subfamily 3 group C member 1 L homeolog): implicated via orthology, IEA based on NR3C1 (Hsa)
- nr3c1.S (nuclear receptor subfamily 3 group C member 1 S homeolog): implicated via orthology, IEA based on NR3C1 (Hsa)
- shpk.L (sedoheptulokinase L homeolog): implicated via orthology, IEA based on SHPK (Hsa)
- shpk.S (sedoheptulokinase S homeolog): implicated via orthology, IEA based on SHPK (Hsa)
- slc13a3.L (solute carrier family 13 (sodium-dependent dicarboxylate transporter), member 3 L homeolog): implicated via orthology, IEA based on SLC13A3 (Hsa)
- slc16a1.L (solute carrier family 16 member 1 L homeolog): implicated via orthology, IEA based on SLC16A1 (Hsa)
- slc16a1.S (solute carrier family 16 member 1 S homeolog): implicated via orthology, IEA based on SLC16A1 (Hsa)
- slc22a5.L (solute carrier family 22 member 5 L homeolog): implicated via orthology, IEA based on SLC22A5 (Hsa)
- slc25a19.L (solute carrier family 25 (mitochondrial thiamine pyrophosphate carrier), member 19 L homeolog): implicated via orthology, IEA based on SLC25A19 (Hsa)
- sqor.L (sulfide quinone oxidoreductase L homeolog): implicated via orthology, IEA based on SQOR (Hsa)
- sqor.S (sulfide quinone oxidoreductase S homeolog): implicated via orthology, IEA based on SQOR (Hsa)
- suox.L (sulfite oxidase L homeolog): implicated via orthology, IEA based on SUOX (Hsa)
- suox.S (sulfite oxidase S homeolog): implicated via orthology, IEA based on SUOX (Hsa)
- tpk1.L (thiamin pyrophosphokinase 1 L homeolog): implicated via orthology, IEA based on TPK1 (Hsa)
- ttr.L (transthyretin L homeolog): implicated via orthology, IEA based on TTR (Hsa)
- ttr.S (transthyretin S homeolog): implicated via orthology, IEA based on TTR (Hsa)
